# dendritic transport of messenger ribonucleoprotein complex

Organism: Canis lupus familiaris
Source: Gene Ontology annotations
Aspect: biological process
Evidence codes: IEA electronic annotation

The directed movement of a messenger ribonucleoprotein complex along microtubules in nerve cell dendrites.

Genes annotated directly (1):
- PURA (purine rich element binding protein A): involved in, IEA

Identifier: GO:0098963
Synonyms: dendritic transport of mRNA RNP complex
Parent terms: is a dendritic transport
